Organism: Gallus gallus
Source: Gene Ontology annotations
Aspect: molecular function
Evidence codes: IBA biological aspect of ancestor

Genes annotated directly (1):
- BCAT1 (branched chain amino acid transaminase 1): enables, IBA

GO term: L-leucine:2-oxoglutarate transaminase activity
Catalysis of the reaction:L-leucine + 2-oxoglutarate = 4-methyl-2-oxopentanoate + L-glutamate.
Identifier: GO:0052654
Synonyms: L-leucine aminotransferase activity; L-leucine-2-oxoglutarate transaminase activity
Parent terms: is a branched-chain-amino-acid:2-oxoglutarate transaminase activity
